Organism: Xenopus laevis
Source: Gene Ontology annotations
Aspect: molecular function
Evidence codes: IEA electronic annotation; ISS sequence or structural similarity

Genes annotated directly (1):
- aasdhppt.S (aminoadipate-semialdehyde dehydrogenase-phosphopantetheinyl transferase S homeolog): enables, IEA; ISS

GO term: holo-[acyl-carrier-protein] synthase activity
Catalysis of the reaction: CoA + substrate-serine = adenosine 3',5'-bisphosphate + substrate-serine-4'-phosphopantetheine. The transfer of the 4'-phosphopantetheine (Ppant) co-factor from coenzyme A to the hydroxyl side chain of the serine residue of acyl- or peptidyl-carrier protein (ACP or PCP) to convert them from the apo to the holo form.
Identifier: GO:0008897
Synonyms: 4'-phosphopantetheinyltransferase activity; alpha-aminoadipate reductase phosphopantetheinyl transferase activity; phosphopantetheinyltransferase activity
Parent terms: is a phosphotransferase activity, for other substituted phosphate groups
